# Liver disease

Organism: Homo sapiens
Source: miEAA, MNDR precursor

microRNAs (535):
hsa-let-7a-1, hsa-let-7a-2, hsa-let-7a-3, hsa-let-7b, hsa-let-7c, hsa-let-7d, hsa-let-7e, hsa-let-7f-1, hsa-let-7f-2, hsa-let-7g, hsa-let-7i, hsa-mir-1-1, hsa-mir-1-2, hsa-mir-100, hsa-mir-101-1, hsa-mir-101-2, hsa-mir-103a-1, hsa-mir-103a-2, hsa-mir-103b-1, hsa-mir-103b-2, hsa-mir-105-1, hsa-mir-105-2, hsa-mir-106a, hsa-mir-106b, hsa-mir-107,
hsa-mir-10a, hsa-mir-10b, hsa-mir-1179, hsa-mir-1180, hsa-mir-1181, hsa-mir-1183, hsa-mir-1202, hsa-mir-1207, hsa-mir-122, hsa-mir-1224, hsa-mir-1227, hsa-mir-1228, hsa-mir-1229, hsa-mir-1231, hsa-mir-1233-1, hsa-mir-1233-2, hsa-mir-1234, hsa-mir-1236, hsa-mir-124-1, hsa-mir-124-2, hsa-mir-124-3, hsa-mir-1245a, hsa-mir-1245b, hsa-mir-1246, hsa-mir-1247,
hsa-mir-1249, hsa-mir-1256, hsa-mir-1258, hsa-mir-125a, hsa-mir-125b-1, hsa-mir-125b-2, hsa-mir-126, hsa-mir-1260a, hsa-mir-1266, hsa-mir-127, hsa-mir-1271, hsa-mir-1273c, hsa-mir-1275, hsa-mir-128-1, hsa-mir-128-2, hsa-mir-1285-1, hsa-mir-1285-2, hsa-mir-1286, hsa-mir-1287, hsa-mir-129-1, hsa-mir-129-2, hsa-mir-1290, hsa-mir-1293, hsa-mir-1296, hsa-mir-1297,
hsa-mir-1299, hsa-mir-1301, hsa-mir-1302-1, hsa-mir-1302-2, hsa-mir-1302-3, hsa-mir-1302-4, hsa-mir-1302-5, hsa-mir-1302-6, hsa-mir-1302-7, hsa-mir-1302-8, hsa-mir-1303, hsa-mir-1305, hsa-mir-130a, hsa-mir-130b, hsa-mir-132, hsa-mir-1322, hsa-mir-1323, hsa-mir-133a-1, hsa-mir-133a-2, hsa-mir-134, hsa-mir-135a-1, hsa-mir-135a-2, hsa-mir-135b, hsa-mir-136, hsa-mir-138-1,
hsa-mir-138-2, hsa-mir-139, hsa-mir-140, hsa-mir-141, hsa-mir-142, hsa-mir-143, hsa-mir-144, hsa-mir-145, hsa-mir-1469, hsa-mir-146a, hsa-mir-146b, hsa-mir-1471, hsa-mir-147a, hsa-mir-148a, hsa-mir-148b, hsa-mir-149, hsa-mir-150, hsa-mir-151a, hsa-mir-151b, hsa-mir-152, hsa-mir-153-1, hsa-mir-153-2, hsa-mir-154, hsa-mir-155, hsa-mir-15a,
hsa-mir-15b, hsa-mir-16-1, hsa-mir-16-2, hsa-mir-17, hsa-mir-181a-1, hsa-mir-181a-2, hsa-mir-181b-1, hsa-mir-181b-2, hsa-mir-181c, hsa-mir-181d, hsa-mir-182, hsa-mir-1827, hsa-mir-183, hsa-mir-184, hsa-mir-185, hsa-mir-186, hsa-mir-187, hsa-mir-188, hsa-mir-18a, hsa-mir-18b, hsa-mir-1909, hsa-mir-190a, hsa-mir-190b, hsa-mir-191, hsa-mir-1915,
hsa-mir-192, hsa-mir-193a, hsa-mir-193b, hsa-mir-194-1, hsa-mir-194-2, hsa-mir-195, hsa-mir-196a-1, hsa-mir-196a-2, hsa-mir-196b, hsa-mir-197, hsa-mir-198, hsa-mir-199a-1, hsa-mir-199a-2, hsa-mir-199b, hsa-mir-19a, hsa-mir-19b-1, hsa-mir-19b-2, hsa-mir-200a, hsa-mir-200b, hsa-mir-200c, hsa-mir-202, hsa-mir-204, hsa-mir-205, hsa-mir-206, hsa-mir-208a,
hsa-mir-208b, hsa-mir-20a, hsa-mir-20b, hsa-mir-21, hsa-mir-210, hsa-mir-211, hsa-mir-2110, hsa-mir-212, hsa-mir-214, hsa-mir-215, hsa-mir-216a, hsa-mir-216b, hsa-mir-217, hsa-mir-218-1, hsa-mir-218-2, hsa-mir-22, hsa-mir-221, hsa-mir-222, hsa-mir-223, hsa-mir-224, hsa-mir-2355, hsa-mir-23a, hsa-mir-23b, hsa-mir-24-1, hsa-mir-24-2,
hsa-mir-25, hsa-mir-26a-1, hsa-mir-26a-2, hsa-mir-26b, hsa-mir-27a, hsa-mir-27b, hsa-mir-28, hsa-mir-2861, hsa-mir-296, hsa-mir-297, hsa-mir-298, hsa-mir-299, hsa-mir-29a, hsa-mir-29b-1, hsa-mir-29b-2, hsa-mir-29c, hsa-mir-300, hsa-mir-301a, hsa-mir-301b, hsa-mir-302a, hsa-mir-302b, hsa-mir-302c, hsa-mir-302d, hsa-mir-302e, hsa-mir-302f,
hsa-mir-30a, hsa-mir-30b, hsa-mir-30c-1, hsa-mir-30c-2, hsa-mir-30d, hsa-mir-30e, hsa-mir-31, hsa-mir-3130-1, hsa-mir-3130-2, hsa-mir-3148, hsa-mir-3151, hsa-mir-3163, hsa-mir-3179-1, hsa-mir-3179-2, hsa-mir-3179-3, hsa-mir-3186, hsa-mir-3196, hsa-mir-32, hsa-mir-320a, hsa-mir-320b-1, hsa-mir-320b-2, hsa-mir-320c-1, hsa-mir-320c-2, hsa-mir-320d-1, hsa-mir-320d-2,
hsa-mir-320e, hsa-mir-323a, hsa-mir-323b, hsa-mir-324, hsa-mir-325, hsa-mir-326, hsa-mir-328, hsa-mir-329-1, hsa-mir-329-2, hsa-mir-330, hsa-mir-331, hsa-mir-335, hsa-mir-337, hsa-mir-338, hsa-mir-339, hsa-mir-33a, hsa-mir-33b, hsa-mir-340, hsa-mir-342, hsa-mir-345, hsa-mir-346, hsa-mir-34a, hsa-mir-34b, hsa-mir-34c, hsa-mir-361,
hsa-mir-362, hsa-mir-363, hsa-mir-365a, hsa-mir-365b, hsa-mir-367, hsa-mir-369, hsa-mir-370, hsa-mir-371a, hsa-mir-372, hsa-mir-373, hsa-mir-374a, hsa-mir-374b, hsa-mir-375, hsa-mir-376a-1, hsa-mir-376a-2, hsa-mir-376b, hsa-mir-376c, hsa-mir-377, hsa-mir-378a, hsa-mir-378b, hsa-mir-378c, hsa-mir-378d-1, hsa-mir-378d-2, hsa-mir-378e, hsa-mir-378f,
hsa-mir-378g, hsa-mir-378h, hsa-mir-378i, hsa-mir-379, hsa-mir-381, hsa-mir-382, hsa-mir-383, hsa-mir-384, hsa-mir-3940, hsa-mir-409, hsa-mir-410, hsa-mir-411, hsa-mir-421, hsa-mir-422a, hsa-mir-423, hsa-mir-424, hsa-mir-425, hsa-mir-4257, hsa-mir-429, hsa-mir-4306, hsa-mir-431, hsa-mir-432, hsa-mir-433, hsa-mir-448, hsa-mir-449a,
hsa-mir-449b, hsa-mir-449c, hsa-mir-450a-1, hsa-mir-450a-2, hsa-mir-450b, hsa-mir-451a, hsa-mir-451b, hsa-mir-452, hsa-mir-454, hsa-mir-455, hsa-mir-483, hsa-mir-484, hsa-mir-485, hsa-mir-487a, hsa-mir-487b, hsa-mir-488, hsa-mir-489, hsa-mir-490, hsa-mir-491, hsa-mir-492, hsa-mir-493, hsa-mir-494, hsa-mir-495, hsa-mir-497, hsa-mir-498,
hsa-mir-499a, hsa-mir-499b, hsa-mir-500a, hsa-mir-500b, hsa-mir-501, hsa-mir-502, hsa-mir-503, hsa-mir-504, hsa-mir-505, hsa-mir-506, hsa-mir-507, hsa-mir-508, hsa-mir-509-1, hsa-mir-509-2, hsa-mir-509-3, hsa-mir-510, hsa-mir-511, hsa-mir-512-1, hsa-mir-512-2, hsa-mir-513a-1, hsa-mir-513a-2, hsa-mir-513b, hsa-mir-513c, hsa-mir-514a-1, hsa-mir-514a-2,
hsa-mir-514a-3, hsa-mir-515-1, hsa-mir-515-2, hsa-mir-516a-1, hsa-mir-516a-2, hsa-mir-516b-1, hsa-mir-516b-2, hsa-mir-517a, hsa-mir-517c, hsa-mir-518a-1, hsa-mir-518a-2, hsa-mir-518c, hsa-mir-518e, hsa-mir-518f, hsa-mir-519a-1, hsa-mir-519a-2, hsa-mir-519b, hsa-mir-519c, hsa-mir-519d, hsa-mir-519e, hsa-mir-520a, hsa-mir-520b, hsa-mir-520c, hsa-mir-520d, hsa-mir-520f,
hsa-mir-520g, hsa-mir-520h, hsa-mir-521-1, hsa-mir-521-2, hsa-mir-522, hsa-mir-523, hsa-mir-524, hsa-mir-525, hsa-mir-526a-1, hsa-mir-526a-2, hsa-mir-526b, hsa-mir-527, hsa-mir-532, hsa-mir-539, hsa-mir-542, hsa-mir-544a, hsa-mir-544b, hsa-mir-545, hsa-mir-548a-1, hsa-mir-548a-2, hsa-mir-548a-3, hsa-mir-548b, hsa-mir-548c, hsa-mir-548d-1, hsa-mir-548d-2,
hsa-mir-550a-1, hsa-mir-550a-2, hsa-mir-550a-3, hsa-mir-550b-1, hsa-mir-550b-2, hsa-mir-551a, hsa-mir-552, hsa-mir-557, hsa-mir-561, hsa-mir-567, hsa-mir-569, hsa-mir-570, hsa-mir-572, hsa-mir-574, hsa-mir-575, hsa-mir-577, hsa-mir-582, hsa-mir-583, hsa-mir-584, hsa-mir-589, hsa-mir-590, hsa-mir-591, hsa-mir-592, hsa-mir-593, hsa-mir-596,
hsa-mir-598, hsa-mir-599, hsa-mir-600, hsa-mir-601, hsa-mir-602, hsa-mir-603, hsa-mir-605, hsa-mir-608, hsa-mir-610, hsa-mir-611, hsa-mir-612, hsa-mir-614, hsa-mir-615, hsa-mir-616, hsa-mir-617, hsa-mir-619, hsa-mir-621, hsa-mir-622, hsa-mir-624, hsa-mir-625, hsa-mir-627, hsa-mir-628, hsa-mir-629, hsa-mir-630, hsa-mir-633,
hsa-mir-635, hsa-mir-636, hsa-mir-637, hsa-mir-638, hsa-mir-640, hsa-mir-641, hsa-mir-642a, hsa-mir-642b, hsa-mir-646, hsa-mir-647, hsa-mir-648, hsa-mir-650, hsa-mir-652, hsa-mir-654, hsa-mir-655, hsa-mir-657, hsa-mir-658, hsa-mir-659, hsa-mir-660, hsa-mir-661, hsa-mir-662, hsa-mir-663b, hsa-mir-668, hsa-mir-671, hsa-mir-675,
hsa-mir-7-1, hsa-mir-7-2, hsa-mir-7-3, hsa-mir-708, hsa-mir-711, hsa-mir-718, hsa-mir-744, hsa-mir-758, hsa-mir-766, hsa-mir-767, hsa-mir-769, hsa-mir-873, hsa-mir-874, hsa-mir-885, hsa-mir-9-1, hsa-mir-9-2, hsa-mir-9-3, hsa-mir-922, hsa-mir-92a-1, hsa-mir-92a-2, hsa-mir-92b, hsa-mir-93, hsa-mir-933, hsa-mir-935, hsa-mir-938,
hsa-mir-941-1, hsa-mir-941-3, hsa-mir-941-4, hsa-mir-942, hsa-mir-944, hsa-mir-95, hsa-mir-96, hsa-mir-98, hsa-mir-99a, hsa-mir-99b
